# Zfx

Organism: Mus musculus (genes given as human orthologs)
Source: Harmonizome dataset JASPAR Predicted Mouse Transcription Factor Targets 2025
Set type: transcription factor
Association: target gene-transcription factor associations predicted using known transcription factor binding site motifs
Measurement: association by computational motif search

zinc finger protein, X-linked. This gene on the X chromosome is structurally similar to a related gene on the Y chromosome. It encodes a member of the krueppel C2H2-type zinc-finger protein family. The full-length protein contains an acidic transcriptional activation domain (AD), a nuclear localization sequence (NLS) and a DNA binding domain (DBD) consisting of 13 C2H2-type zinc fingers. Studies in mouse embryonic and adult hematopoietic stem cells showed that this gene was required as a transcriptional regulator for self-renewal of both stem cell types, but it was dispensable for growth and differentiation of their progeny. Multiple alternatively spliced transcript variants encoding different isoforms have been identified, but the full-length nature of some variants has not been determined. [provided by RefSeq, May 2010] (NCBI Entrez Gene Database, 7543)

Genes (2500):
SYCP3, ALYREF, PRAMEF7, VN1R5, MSANTD5, EIF1AY, KRTAP4-1, KRTAP4-3, PIK3R6, KLK1, FAM9B, CWC22, BRD1, H2BC13, KRTAP4-5, LILRB5, H2AL3, OAS1, RTL8C, GRID1, KCMF1, HID1, RASSF8, TAF7L, PABPC1L2B,
DEFA6, RBMY1D, LOC107987479, DYNLT1, FBXW12, UBE2O, NACC1, ZNF34, SMURF1, PHF2, PKN2, KRTAP29-1, HDGFL1, TRARG1, ZFX, FASN, PPP1R2B, NRAS, LEMD2, SUPT20HL2, CRTC3, AZIN2, ZNF592, CSNK1D, FZD9,
PEDS1, SMURF2, NCOR2, RDH16, RNASE3, ZNF746, ZNF423, FKBP3, AHCTF1, PRKCA, H2AC4, HIPK3, ZBTB46, SPOP, ARID2, AMFR, SERPINB6, CSTA, UNC13A, USP27X, SOX12, DFFB, VCP, NEFH, MAPKAPK5,
ZC3H12C, ELAVL3, TNPO1, OR8G5, DAZL, TAB2, NCOA3, GNPDA1, PYGO1, KIAA0232, ZNF429, SCN5A, ADARB1, ZCCHC14, CDC42, NUP153, HOMER2, DPEP3, BICC1, DLGAP3, GZMB, STK24, GSPT1, SUMO2, RXYLT1,
MED13L, REXO2, KMT2C, HNRNPA0, BTN3A3, GBP6, AKAP17A, MVB12B, PPP1R9A, ELAVL1, PPP2R3A, BEX2, MAFA, ATOSB, MTMR3, INO80D, IL11RA, LURAP1L, PACS1, CLK3, PTPRJ, DLG5, TAF4, SMARCC1, DHX30,
ACLY, DCAF12L2, FBXO11, RNF157, ZBTB2, MSH3, DDX4, RASA2, FBXW4, RNF7, GJD3, LRP3, CUL3, STK39, MTCL2, IRF2BP2, GRAMD2A, GLIS2, SEMA3F, ITPRIPL2, LEMD3, VPS35, TBC1D10B, MAP2K4, KRTAP5-2,
SANBR, USP42, METAP1, CDK9, HNRNPLL, MAGEB6, NCOA2, CNKSR3, MAFG, SHISAL2B, HRAS, LRRC56, NPLOC4, CEP85L, GAPDH, PAFAH1B1, ARHGAP21, DAZAP1, ORM2, ATL2, RTL6, CYP46A1, C1QL4, TEAD3, RORA,
RNF26, PRL, ANKRD10, HIPK1, KRTAP10-11, FNTA, CCNK, FBRS, SLC25A37, E2F1, DUSP12, MAP4K2, H2BC4, CERS6, FIGNL2, FKBP4, THAP4, PKDCC, ATP2B4, MAGEA10, NTN3, H4C15, LRRC10B, RALGPS2, LIN9,
PCBP3, VAPA, PDXDC1, MPV17L, ZFAND6, UNC13D, RCOR3, CTNNAL1, HIPK2, PFN1, MYEF2, PPY, AGPAT3, XXYLT1, MNT, RAB43, CACNA1B, GDNF, RBKS, HSPA1B, LRP6, RNASEH2A, MEX3C, CAMKK2, GAPDHS,
FAM120A, HNRNPAB, NCOA6, CHCHD4, OR6B3, ORC6, MEF2A, AGRN, DNPEP, SPCS3, SLC9A7, KRTAP5-11, TSPAN17, SERPINA1, SPNS1, EMC8, BRAT1, OTUB1, NR2F6, LONRF1, TTF2, FAM110A, RABL6, ATP2A2, ULK1,
RAB11FIP5, CAPN2, EGLN1, OR2AG2, KCNE5, GAL3ST3, BCL7C, SETD3, SLC45A4, TRIO, RFXAP, H1-10, ACTR2, TUSC1, BPTF, TRPC4AP, BCL11B, FEM1C, ZFPM1, ATP1A4, RAP1A, ROCK2, CORO7-PAM16, ABCD1, CELSR1,
IRX2, MOGAT1, IRX1, RAB33B, TENT4A, MLEC, KDM1A, YTHDF2, MTA1, CMTM4, BCAP31, ITM2B, ARIH1, EIF4G2, NMT2, CYP4F2, CRTAC1, PTGR3, HMGB2, TMEM200B, TPGS2, POTEA, ANKRD52, NFIX, SMG1,
MSX1, TRPV4, ZNF704, C1QL1, ACSL1, RSPH6A, FOXM1, GATA2, CMTM7, GAS6, TMCC1, PRRC2B, CDKN1C, PCSK9, ILRUN, P4HB, EGR4, P3H4, TBX2, SUV39H2, FZR1, CPNE2, DNMT3B, SMIM29, CSRNP1,
CCM2, FOXP4, NRBP2, XYLT2, BABAM2, ZBTB18, SCARA3, CCL21, TP53BP2, TMEM158, MSRB3, CDK5R1, TADA2B, FBXO41, NFYB, LUC7L3, ZNF687, FAM177A1, MEX3D, NANOS3, REV3L, DSEL, CARM1, DIS3L, CDC5L,
DHX15, AFF4, B4GALT5, IRAK1, PCF11, SLC60A2, PDGFA, AKT1, CDK13, CNIH1, FLII, ZNF438, INTS11, NIBAN2, PKN1, GAMT, CHD6, STIM1, MAZ, UPF1, RNF169, ARL3, BAIAP2L1, FANK1, NOTCH3,
CATSPERG, RNF139, PDS5A, USF2, NUMB, KIAA1614, VWA7, SOX30, TOR1AIP1, CHPT1, WDR26, CNDP2, MINDY2, TOP2B, SULF2, RAB9A, ATOX1, TCF20, NPRL3, DOCK6, WDFY3, LLGL2, CNBP, CNOT6, TEX19,
PKMYT1, ORAI1, CDC42BPB, HNRNPC, SIVA1, NFXL1, BLTP1, PAXBP1, NDST1, H1-7, VPS37D, PRDM15, ZMYND11, CIB2, IL6R, ZBTB4, ELMO2, OTUD4, RELA, KCNK12, PARD3, GSK3A, MLYCD, UBE2V1, MGAT4B,
LONP1, STIP1, KLF13, MAPK6, TBKBP1, DRAP1, ABLIM3, SEMA4D, PLPP6, H1-5, SMARCE1, KIAA1328, SYCE3, VANGL1, MYCBP2, MAN1C1, AK8, SLC25A39, XPO7, WNK2, BARD1, HNF1A, PAX8, FZD7, SNAP91,
SRF, LOXL1, ENTPD2, RNASET2, PALD1, ASMT, MAP4K4, AVEN, ESRRA, ARHGEF17, NCS1, TM9SF1, SLC22A23, TCF7L1, CBX4, STRN3, GRK2, GLS2, EVX2, GUCD1, LRFN4, NPTXR, PAGR1, SLC39A6, SDHAF2,
LHFPL3, PPARG, JAK2, QSER1, FBXO33, SLC5A11, ADCY9, CFH, DDHD2, CCDC112, GNAI1, ASTL, KLF16, RAPH1, RTN1, PTPRA, PINK1, CLOCK, ZMIZ2, TMEM229A, TCL1B, UBE2S, TTC7B, NANOS1, GBX1,
FAXC, SOS2, TMPRSS6, RAP1B, PRDM4, MACIR, RHNO1, ABR, LTBP4, RUNX3, SOS1, EPB41, TMEM98, NUDT16, STXBP6, PTPRU, GSE1, PGAP4, APOL3, TRABD2B, LNX1, RNF126, ABCB10, PRR23B, RASSF3,
SH3BP4, RRBP1, CDC42BPA, AHCY, RFLNB, NCAM2, PDIK1L, SCRT1, ATF7, RELB, SDK2, EPX, THSD4, MNMIP1, ALX3, PITPNM3, LY6S, TMEM271, WNK4, H1-4, LYSMD4, USP20, ST8SIA5, MAML1, DUSP2,
MAU2, SUGP1, COX4I1, SEC61A2, YTHDF1, CERS4, ZC3HAV1L, DCLK2, SLC25A40, QTMAN, SKI, SLC7A8, PHIP, HNRNPU, GPBP1, DENND5A, TCF24, HDAC1, DICER1, SNRPB, CPTP, RNFT1, AGPAT1, PTK2, PLEKHJ1,
SIX2, BAX, ZNF777, VEGFA, WFS1, RADIL, MAP7D1, TPM4, SSH1, SEMA6B, NT5C2, GPATCH8, NSMF, MOB2, NCOA7, SFXN2, ZMYND19, VPS37A, APEH, BHLHE23, SOCS4, SUGCT, RNF215, DYNLL2, PSKH1,
MEMO1, HSPD1, HSPE1, SAMTOR, FRAT1, MUC5B, CABP7, SLC38A1, SUV39H1, TKFC, OXLD1, CCDC137, NHS, UBE2M, PDZD4, PEX5, ENOPH1, ANAPC11, SMARCA5, SERINC3, RNF138, SESTD1, ZBTB39, MANEAL, HSD3B1,
IGSF3, KIF20B, CHST10, LARGE1, CROCC, MAP3K9, CDX1, RAI1, FBXL17, BPNT2, RAB11FIP2, ARHGEF5, ERC2, HOOK3, FAM229A, ZMYM2, NALCN, ZNF512B, HNRNPUL1, PHC1, PIEZO1, ZNF609, FBXO4, GALNS, PPP2R5E,
ATRX, COLEC11, SCAF4, ALPP, TXNDC16, ZFAND1, HLX, KPNA4, NKX2-4, H6PD, STAU2, PHF10, TXNDC15, UNC5B, KIF5B, CARNMT1, PTGDS, CLIP1, TRIM67, TRAPPC2L, FAM219A, KRT2, PITX1, ACTR3, USP24,
TMED10, HSPA5, KANSL3, NUDT6, WTIP, NCOA1, SIAH1, TCFL5, DOCK3, NGLY1, ZNF292, ENTPD4, CCNE2, DIAPH3, CABLES2, ASF1A, APH1B, SOWAHC, SEPTIN10, ATXN1L, MARCHF9, RAP1GAP, GIPC3, NDUFAB1, ACVR2A,
ITIH3, JAG2, CAND1, HACD1, DIP2A, TSHZ1, SPTBN5, BTBD7, ZNF395, ARL5A, SCAMP1, CDHR2, MGRN1, CD70, CNTFR, DHFR, SBDS, FCHO2, S1PR2, ACOT7, ANK1, SYNCRIP, KIAA1671, ZDHHC21, SEPTIN5,
STX1B, DNAJC21, FLVCR1, SPART, ANTXRL, RNASE12, CPEB3, CCNY, CDK2AP1, LACC1, CCDC122, KCTD6, FBXL14, MYLK2, GLB1L2, ABLIM2, SUN2, DUSP16, RNF146, SNRNP70, ARHGEF11, PTPRM, ZNF236, BAG5, COA8,
STS, RAB7A, NRTN, APLP1, GMNN, NOVA2, TLK1, WWC2, DENND2A, SQSTM1, BEND4, RBM26, TMEM239, FOXH1, LDHD, NDOR1, FMNL3, SLC6A4, ACAA2, PMEPA1, GMEB2, GPR27, NFKBIA, PSTPIP1, SMIM1,
VPS72, SELENON, DOCK7, LNPEP, TLE1, CADPS2, ZFAND5, LDB3, LIMK1, KLRC1, AHNAK2, KMT2D, VSTM2L, KLC3, DEF6, MXRA8, CTAG1B, EBF3, LOC102724023, TMEM80, DEAF1, CD200R1, PDZD8, HDGFL3, UAP1L1,
TARDBP, EBF4, DHX9, MPZ, TTBK1, GPR61, REV1, PLXND1, CYBA, BNC2, TPMT, CD209, MTCL1, ARMC8, FAM76B, MPC1, ZMYM5, ARPIN-AP3S2, TYW5, ATXN7L3B, DAZAP2, GNA11, CARD10, CDK6, DGAT2,
DBNL, TAF9, SLC22A5, IL17RC, MIA3, HSD17B8, SHANK3, ZNF451, TRAPPC10, MCM7, ADAT3, GOLPH3, PITPNM2, TMEM151B, TMEM43, PAQR3, PIK3R1, TOMM34, KIF19, CHIC2, CDK1, RCBTB1, ARRDC1, SYSRN, PIK3R2,
BBX, SEMA4F, IMPDH2, JPH1, FSAF1, PIK3CA, DNAAF5, AGO2, TMEM141, AOC1, FZD1, PGPEP1, MOGAT2, CHD3, MAFB, CCT8, TBL1X, DMTF1, PCGF6, CST3, NBEA, CENPB, NLRP4, PPP1R1A, PTP4A1,
CNKSR1, AK1, MADCAM1, PRR3, IGF2BP2, RIC1, ENC1, ANO8, CHRNA4, BRD10, B4GALT2, RIMS1, MRPL37, UBE4B, SMARCD2, CCDC85C, PNMA6F, KCNMB4, SIRT7, AGAP3, GLTP, HECA, BLTP2, GAS2L1, MAPK8,
ATP1B3, UBR5, GRIK3, TSPAN18, USP43, PRSS38, DCXR, CHST14, MGME1, SNX5, RPL26, TLX3, DEGS1, BOLL, ZNF706, ARRDC2, CHORDC1, TM9SF3, KMT2B, SOAT1, EHMT1, STAT5B, EXOSC3, WIZ, SPATA25,
MACROH2A1, POM121, DAG1, KLHL26, TSPYL5, SRPK1, NIPAL2, ATPAF2, SLC44A1, SHLD2, MSL1, DBF4, ZNF768, ABCB9, MFN2, N4BP1, SP2, NSD2, FKRP, PMM1, TRPV3, FBXO30, ADAM22, CIBAR1, RIC8B,
GFER, RHPN2, BNIP3, CEBPG, CCNQ, ZNF280D, EPB41L1, SACK1E, DCUN1D3, KEAP1, XPO6, VRK2, ARIH2, SERPINF2, ARRB1, SDR42E2, LRRC58, DLGAP4, CES2, SRSF7, PMPCA, ENTR1, NOXO1, EMC10, GARIN5A,
TEKT2, TAPT1, SAMD4B, NDST2, SRR, FBXO28, KCNA6, SENP2, TJAP1, ZSWIM8, GJA3, SPEM1, ZNF24, SARM1, C1QTNF12, CLIC4, ACADS, NETO2, TAOK1, SPRYD3, SACK1H, RREB1, MAP2K2, B4GALT1, SEPTIN6,
GSTM1, CAMTA1, PRCC, IFNAR1, SEC22C, HNRNPD, GPRIN1, RB1, CLTB, BORA, MZT1, CAPRIN1, NAPB, PIWIL2, TAFA5, EFNA2, CYP27A1, PLXNA1, CHMP7, CBFA2T2, PACS2, DMPK, NUBP2, MAP4K5, JKAMP,
PIP4K2B, PWWP2B, ATN1, CEBPA, IL22RA1, MYL9, TCTN1, BRSK2, ACADL, TMEM183A, PPHLN1, ZCRB1, JAZF1, DTX3, PPP3CB, CCSER2, SOAT2, TMEM170B, NUB1, KCNA5, FNDC3A, SPATA17, RBM6, DGKH, USB1,
DDX56, MSH6, EEIG2, PHF19, SERP1, EIF2A, ASAP1, WNT6, PHF3, DTX4, FBXL20, SAMD10, ZKSCAN2, EFHC1, STRBP, EPHA1, TXN2, GYG1, RSRC1, OTULIN, CASKIN1, USP12, DDX41, HOXD13, USP32,
SCARF2, EEF1AKMT4-ECE2, MFSD6, PLXNB3, ALKBH3, TOM1, OBP2B, THAP3, MEGF9, NDUFV2, CORO1C, FES, TMEM201, CACNG2, SCUBE1, ADSS2, HTR7, RANBP9, IPO5, RAET1E, COLEC12, RXRB, MYORG, USF3, TNPO2,
OBI1, HCCS, ATP5MC3, EPN2, DRD2, ECPAS, SLC6A20, NUDT11, LZTFL1, ADAMTS1, RRAGC, MORC2, TRAM1, RHBDD3, UBE2D2, ARHGEF28, MPPED1, SDC3, IGDCC4, TMEM185B, ETF1, RGS9BP, UBXN6, RPS15A, ATG16L2,
PDIA3, CATSPER2, SLC17A7, CYB5A, UBE2QL1, FAM186B, SECISBP2, HECTD1, TMF1, ELOF1, DBN1, SACK1C, AKIRIN1, DENND5B, INHBB, EFS, RMI1, CDT1, SMAD2, VTI1B, PHYHD1, GDPGP1, CIB1, PSMD9, STX4,
PRR22, SPESP1, ZNF653, COPRS, PHPT1, UBTD1, ATXN7L3, KDM4B, MIEF2, PTPRF, TMEM203, SP3, PHKB, ITFG1, RASEF, CCDC158, L3MBTL3, USP34, ALX1, RELL1, UGP2, CYP2J2, FUT4, TMED7, SAP25,
TP53I13, UBXN2A, PHC3, PPP3CA, HPN, SLTM, KCNB1, LRIT1, ZNRF3, SGPL1, RNF19A, MYO15B, CATSPER3, MORF4L1, RNF19B, ACD, DOC2B, KCNG1, NOTUM, TTLL11, MAP3K3, ZNF853, FSTL3, SLC27A3, RAB11A,
LCN12, USP46, CDC34, ACKR4, ZRANB1, SLC22A3, FAM78B, AGPAT2, AJM1, MPP2, FOXD2, DEPDC5, KCNC1, CEP126, NCKIPSD, CASQ1, ZCCHC3, IL17RA, LTBR, FAIM, DUSP28, ARF3, GNA12, GTF2IRD1, CARMIL2,
TCEANC2, LARP1B, LHX3, YAP1, PLXNA3, SLC26A4, TXNDC5, PRNP, ZNF780A, FBXO6, COMTD1, PTGER4, BSN, KREMEN1, CHML, MPP3, TREX1, SUMO1, TEX264, MON2, FBRSL1, EIF4E2, DMBX1, NHERF2, FAM89A,
PEMT, RPL14, ALG5, EXOC3L1, NT5DC3, CDC27, MYL4, TARS3, ANKRD13D, FOXP1, SLC35A1, NISCH, SLC23A1, KAT7, SLAIN2, NKX3-2, PIP4K2C, SUOX, SRGAP2, LYSET, ATP8B1, ASNS, FNBP1, SLC25A13, KIF26B,
PGK1, ADCY5, SDE2, SLC24A3, PLEKHG2, NFIL3, PIP5K1C, GPT, MRPL40, PLK3, RANBP17, AZIN1, SRRM1, PIH1D2, NKAPD1, SLC39A1, PDE12, ANKS1B, PDE4C, TRAPPC8, STKLD1, GHITM, LRP8, PIKFYVE, MAPKAPK2,
ELAC1, LGALSL, NCLN, ATP9B, ITPKA, SIRPB1, CYB5R3, SOX21, TBC1D12, SMIM24, RAB15, RSAD1, SSH3, CARHSP1, ZNF367, MTMR9, NKX6-1, UCK2, DSTN, CRLF2, KPNA3, MAGI2, HDAC2, FAM222A, LRIF1,
POMT2, DNAAF2, TIPE3, GDF15, SAMD4A, ZBTB33, PCDH1, PIERCE1, EPOP, GKN1, GPR153, EVL, ERGIC2, ETV5, GPS1, CDCP1, SH3GLB2, STT3B, COPS2, SMAD3, UBE2Z, GDF5, COBLL1, WDSUB1, DDX19B,
SLC22A4, ACAP2, SLBP, SZRD1, MCMBP, RPL35, EGLN2, JAM3, C1QTNF5, LNPK, RELT, PPP1R3D, FAM217B, EEA1, HBA2, ITPR2, USP48, DTX3L, CMIP, KMT2A, PZP, BEGAIN, KLF15, VARS1, CYRIB,
UBE2R2, CLCN4, C1QBP, VPS13A, VEGFB, MTARC2, EPOR, EPHA8, ISCA1, STX3, PCNX4, FAM241A, YPEL5, ANKRD50, KIF13A, PTPMT1, ZBTB7C, SGO2, FZD5, USP3, INPP5E, PRKAR1B, POU3F2, NIPSNAP2, RIN3,
BPIFA1, LRRC42, IFT25, ARHGAP33, HSPA12B, CPNE5, CHCHD7, FOXN2, TMEM151A, BTG2, NKD1, PFKFB4, SOX2, LDHB, CYP4F8, PLEKHF2, MYCN, STYXL1, LSM14B, TMEM47, ARPC1B, KCTD11, SLC25A15, KCNH8, DCAF5,
TGFBR2, RRP8, AMPD2, DIO3, SPATA31F1, ANG, TSPAN13, DNAJC5, TMEM64, PPP2R5C, ASPH, TWSG1, VAT1, GMEB1, CBLN1, RAB14, ST3GAL5, JMY, BZW1, DSCAM, NPEPPS, TBC1D5, SNX32, SLC18A3, GLI3,
NUAK2, PRMT6, TCEA1, PRR12, ZYG11B, FHIP1B, FOXK2, CTCFL, RCC1L, ARHGAP8, OBSL1, GMDS, HSP90AB1, TIAM1, PTGR1, FRMPD1, ATP9A, ATP8B3, PPP4R3A, MPLKIP, CPQ, SBF2, RAB21, RAB3D, RETREG2,
CCDC24, MAPK14, RPGR, KPNB1, FNDC4, RHBDL1, USP1, WNK1, MRC2, XPR1, KRTCAP3, LENG9, TSPAN2, C2CD4C, PPP1R3F, SPRED3, GGN, DEUP1, SUMF1, PROB1, EI24, UTP14C, BFSP1, ZBTB47, HAP1,
SNTA1, LARS2, XPO1, CRB2, BLM, WASF2, SOX13, KBTBD3, SLC27A1, PJA2, RMND5A, ABI3, PARP12, RRP7A, ANKS3, DNAAF8, SLMAP, MYH9, KCTD19, TRMT10C, SON, STARD7, PLCL2, HSPA4L, KDELR1,
MARVELD1, LMF1, TFAP2C, UBTF, CYCS, CDKN2C, PLXNB2, SLC25A43, PLIN2, TRIP11, ABHD8, PCDHB16, VASN, MEF2D, CTSZ, TMEM259, GTF3C4, FRMD6, LSM11, GALNT9, RHEB, RUMY4, ARHGEF40, KAZALD1, ADIG,
PRDM5, AGXT, ILKAP, ACAD10, MACO1, SLC33A1, TMEM72, CDK7, SLC30A1, NLRP3, NFKB1, VPS54, RAB31, ZNF319, LCAT, PPP2R5D, HPCAL1, UBA3, UBQLN4, SNX21, ACP4, TCP11L1, PRELID3B, HDGFL2, PRDM16,
CCNB1, TSR2, GNL2, HSF1, DACT1, MN1, LONRF2, SLC1A5, TOB1, RHBDL2, TMEM147, TMEM25, PXK, MSL2, IL1R2, GDF7, ABCG4, CSHL1, TCF12, ARSG, SLC16A6, SOX18, CYP51A1, SATB1, ORAI3,
PCNX3, CCAR1, UBTD2, RIMS4, CORO1B, DMRTB1, DCTN6, DNAI1, C1D, PTBP3, LGI3, LAMA5, H2AC19, MAPK1IP1L, ZDHHC2, UBE2H, MACROD2, EPS15, CPEB1, UNC119B, GALNT15, BCAN, MB21D2, GNL3, ADGRA3,
TGFBR3, BRWD1, SPCS1, KLRG2, MTSS2, ERCC8, NDUFAF2, INPP5F, UBE2I, ADD1, DES, PDPR, INPP1, ZFP64, SMIM20, USP7, DCAF15, RSPH3, MARF1, CDC50B, UBAP2L, ULK2, BRIP1, CACUL1, SPACA1,
HOXA9, RPS21, RPS23, SCAF11, HLA-DMA, STK38L, DHDDS, PDCD6, MSL3, CBFA2T3, CMPK1, HEXIM1, ZNF318, CTRL, UCN2, RAB3A, SIAH2, METTL6, RASL10A, ZNF569, NMRK1, HMCES, KCNK4, PABIR1, RAPGEF1,
RTN4R, DDHD1, SH2B3, GPM6B, GCNT4, TMEM256, PAQR4, COPS7B, PPM1M, EIF3A, EIF3H, RBX1, MISP, EZH1, CDH4, RNF141, ARHGAP39, PLBD2, KIF27, HOXD9, ZFYVE9, TXNDC11, SPINDOC, FOXP3, LGALS1,
MTERF1, SAC3D1, ALDH3B1, GRIK5, TRAPPC14, PSMC3IP, ZDHHC17, PLEKHA3, MND1, SLC25A3, CDH15, SCUBE2, H1-8, ATXN2L, YEATS2, SLC4A11, SNRPD3, TTYH2, CKM, POMC, SH3TC2, KCND3, SLC31A1, ETV1, TRIM71,
RASIP1, BLOC1S4, TMEM134, MICAL2, FNDC10, LMO1, PLP2, SLC30A4, SOX8, AURKAIP1, FOXL3, CAMK2N2, ATP1A3, MRGPRX1, PTH2, SLC35A3, TP53I11, MPG, PURB, LIN54, TUBA4A, JARID2, C8G, CUX1, FDX2,
CLDN19, MAST2, USO1, ASPDH, PHB2, POU2AF1, HERPUD2, IDE, OBSCN, FEV, PRKAA2, NAP1L1, ADCY2, PARVB, PTPN11, SQOR, KCNH4, NPC2, ISCA2, PSPH, USP38, CALM2, FBXW8, ATF5, PPFIA3,
ANKRD28, YAF2, SNAI1, KAT6A, ZNF2, LPAR3, MPZL1, SHD, CDH17, ICE1, PARD6B, SLC71A2, PTPRS, TRA2B, CDC42EP1, UHMK1, GUF1, TBC1D8, SOX14, KLHDC8B, LZTS1, IZUMO4, TNS2, GSDMA, SPATA3,
KCNAB2, DIPK2A, SNX9, MYL11, PAN3, SLC25A35, BCAS1, DGCR8, RNF149, CAPN5, TIGD3, B4GALT6, RAB4B, ACADM, UBL4A, SMG7, SPATA2, DHX34, POC1B-GALNT4, PDZD2, PRKD3, RNF170, IRF9, FOXG1, KCNQ2,
TMEM250, CHKA, GLUL, TBC1D2B, YBX1, HAND1, PBX2, GHRH, RPS6KA1, LMAN2L, EPS15L1, RHOBTB3, LRP12, GAA, BCL6, HIGD1A, ITGB4, HIBADH, PDK3, SEL1L3, CABP1, GDF9, ELF2, CHAMP1, MARCHF6,
SEC16A, NOP56, D2HGDH, RAVER2, CHST1, PHLPP2, SFTPA2, PDK4, FAF1, GRIN2C, APRT, ANKRD44, EIF2AK4, SZT2, MED8, SNX3, PIGU, AGRP, ABT1, INAFM1, SETD7, MED16, NKX6-2, ANP32A, SPACA4,
POLR3C, RNF115, MYCBPAP, STAT3, TTC4, ITGA9, SART1, ARAP3, CYTH2, RBM8A, CREB3L4, ASTN2, APBB1, HSPG2, TMUB1, AP5B1, SAV1, RCOR2, CTTN, UGT1A3, JAK1, ITPKC, ZMYND12, SFT2D2, STEAP2,
SLC25A29, SLC25A47, DRAXIN, CDIP1, NAP1L4, TMEM65, DGKD, RNF208, SLC25A36, CCDC6, LDAF1, MYBL2, CEP104, MRFAP1L1, MTRF1L, CHRD, INSR, PEX13, MESP1, PCK2, ZNF574, COL5A3, GRSF1, PARP1, KCNK16,
CRTAP, MPPED2, PODXL2, SLC60A1, LGALS12, FAM25G, ITPRID2, PARP10, ZNF233, DTD1, ZBP1, KCNH2, GRPEL2, DCHS1, FGF20, ARL6IP1, TMEM121B, RASD2, ADCY8, PTH1R, TMEM175, GAK, ZNF280B, SURF4, TNNT3,
FAIM2, OPN3, BCAM, DAGLA, RRAS2, SMIM19, ZNF7, PIGA, GNAI3, SMNDC1, PIP4P1, PPP5C, MICALL2, AHCYL1, SNX29, RIOX2, BMPR1A, HMX3, NHP2, ATP8B2, WDR82, DHRS11, AP3S1, AKAP8, TMPRSS12,
YTHDC1, MAMDC4, NKAIN2, STUB1, ARNT2, ROBO3, HCN2, TAF5L, URB2, OTUD3, GNPAT, CBX3, EIF4H, PRDM11, MED12, SOWAHA, SLC16A8, SACK1D, TASOR, CHST3, TRDMT1, DUS1L, SNX25, ZBTB8A, MYD88,
ATP6V0E2, FYCO1, ANP32B, CPPED1, CREBBP, SCRIB, ANGPTL2, RARS2, ORC3, ARL8A, TFAM, HS3ST3A1, RPAIN, TSPYL2, NFKBIL1, GNGT2, PDILT, CYP2A7, RAPGEF4, PIGV, CAPN15, MYO9A, FBXW7, SLC1A2, CCNA2,
STXBP3, USP33, TLX2, SLC12A2, RRP1B, KCNK18, PKD1, AP1M2, TACR1, GINS2, SEC14L2, TMEM240, UBL5, ASCL1, GGNBP2, PLSCR3, TRPC1, PTPN4, BRF1, MRPL18, RFC5, PDIA6, LRRC45, SND1, POLGARF,
ENDOD1, RNASE1, STX16, SYDE1, AP1G2, MBD6, MROH8, KRT79, MMACHC, AFG1L, IST1, VAV2, CD5, OR4C15, UBE2N, ARRDC3, NINJ1, RNPEP, SMARCB1, CELSR2, AK3, SACM1L, BAG2, KCNE1, TCP10L,
NPTX1, GNAI2, MYO18A, KPNA6, ANKRD12, PDAP1, BUD31, SORL1, CERS1, TEAD1, CAMSAP1, MCAT, SPSB4, MCRS1, SLC25A23, MACF1, CYB5R5, SFR1, MIPEP, RAPGEFL1, SLC6A8, RNF111, HPD, AXL, TMEM95,
BIN2, SLC6A6, PLOD2, HBP1, ARPC5L, ACVR2B, SPRY2, UAP1, MAP3K1, CDV3, GAREM1, LOXL4, ANKRD11, MSI1, DLAT, TP53INP1, GPR62, LARP1, TBC1D22B, EGR2, RAD51AP2, OR2A1, KLF2, VEGFC, DUSP22,
CARS1, MTRFR, HBQ1, MAPKBP1, DPH1, CELA2A, ATP5MC2, DYRK2, TPCN1, CRELD1, DDX59-AS1, SPIN2B, GALK2, SEC22A, DGLUCY, TPM1, CDC42SE2, CCNA1, SNX22, TEX30, BDP1, TMEM219, HEBP2, TMEM50B, GTPBP1,
MARCHF5, PALS2, KLHL29, TAX1BP3, RAB10, SLC38A3, RAB11FIP1, CUTA, DLST, MATN4, ACTN4, FBXL18, ADAR, TOPORS, USP6NL, CSTB, PDSS2, ABHD17A, CFAP68, DIPK1A, POLR3H, MTHFR, RAB5B, CCIN, LBX1,
KCNS3, FOXS1, CPXM2, NPPC, WWC1, PELI3, FAM20A, TTLL12, TRIB2, HTATSF1, CNOT10, FIBCD1, COL6A2, CCDC124, TPD52, DLX5, BRD8, KIF20A, PDE1B, C2CD2, ZBTB21, ZNF316, NUDT19, AGAP1, SPTLC2,
UBA52, TRIM9, COX6A1, NRIP1, CCDC74A, HEY1, POP5, DCAF11, GPC1, ARID3B, EVI5L, CDC42BPG, CAMK2N1, NRG1, TTYH3, MDH2, SMC3, PLCH2, SLC1A4, GPC3, SKIL, LPA, TSPEAR, TTL, HSD11B2,
DNAH9, CDPF1, PLAG1, CDC42EP2, USP28, TEX13B, ICA1, RIMKLA, CCDC92B, CD6, INKA2, HIGD1B, GP1BB, UBE3A, NUTF2, ACTA2, PXMP2, SLC35G2, ANGPTL8, SPRYD7, INSYN2A, YY1, CACYBP, CCNJ, OXR1,
NTSR2, CLYBL, CCNDBP1, ILK, SLC22A9, MARK4, CLDN34, TFF1, HAUS4, TMEM168, RALGPS1, CANX, GIT1, CHPF, TMEM198, ECHDC3, ICAM5, ADNP, DNAJC1, AP3D1, NIPBL, CEP250, DLL3, SMAD7, CENPH,
BAIAP3, KPNA2, GLDN, ACACA, TADA2A, PRKRA, ZDHHC20, MTMR7, NCOR1, PIGL, NSMAF, ZMYM4, CEP70, NR5A1, METRN, FOXJ2, CR1, ICMT, CLIP2, SRRT, FFAR1, SYCP2, KCTD13, LYSMD2, EPS8L2,
CRELD2, SLC6A16, LRFN5, SEC13, CDH2, DDX6, PITPNM1, APOC1, DVL1, EIF5A2, HSD17B1, RBM33, SCGB1D1, RNASE13, SPAG17, LMAN2, PRPF4, NHERF1, SPATA2L, CCDC85B, CHTF8, UTP4, DERPC, ZNF280C, ATP5F1E,
UBE2J2, DNAJA3, SEL1L, EEF1E1, FNDC3B, RWDD1, TP53RK, MAP3K10, NPRL2, MECP2, SNCG, SETD4, TELO2, NAPG, AP5Z1, TMEM63B, RRP36, LRCH1, AFF1, GPIHBP1, FGD4, TTC12, ADAM10, ABCC8, TBX4,
CCDC149, PTPRT, RSPH1, FAM151A, SATL1, SHE, TBC1D9B, BRD7, SLC15A4, SIRT2, ATMIN, RRN3, GPS2, ZDHHC13, HES5, ITGA5, PRRG3, RAB5C, EXD1, DNM3, WDCP, LRIG1, ARL14EP, DNAJC13, TRAPPC9,
TRIP10, IDUA, SPMIP3, GPR63, LRRC32, EPHX2, GGH, SNCB, SH3BGRL3, PFN2, RUFY1, TEX44, ANKRD46, PRMT1, DEFB4B, KRT4, DNAH7, TPST2, ONECUT1, SLC71A1, MAP2K3, SCCPDH, ZNF551, RALA, SPTB,
CTNNA1, PRPSAP2, CBX6, GPR4, FCGRT, SPIRE1, MRM1, CIMAP1B, PNPLA2, SFRP5, ZDHHC16, UBAC1, REPIN1, GDAP2, WDR3, LRP5, FBXO44, PVALB, RBCK1, CD248, GTF2H4, AVPR2, BSPRY, ZSWIM6, MALT1,
RAB2A, ESYT1, DGKQ, ZBTB38, RIMS2, NDE1, TOPAZ1, KLHL17, PSMA7, SS18L1, DLC1, CREM, CYP3A5, MCRIP2, CEP350, S100A2, MAP3K15, PTK6, GALNT1, ZC3H18, PSPC1, TRAM2, UBE2D1, CEP95, ECRG4,
TAMALIN, ARL4A, UHRF2, SLC25A21, USP36, NSG1, GPD1, ETNK2, BBIP1, TMPRSS2, HAPLN3, NUP98, PGAP2, BROX, TBX3, SPINT2, KIN, ATP5F1C, MMP24, PFN4, COMMD8, UBQLN2, NLK, ERO1A, FAM76A,
KDM2A, MED13, C5AR2, ZDHHC1, HEBP1, SH2D1B, RPRM, PDE6D, SART3, NLGN4Y, RPS27L, NOAZFP, PTPN23, SPDYE21, PSEN1, GMPS, FMNL1, ADRM1, KRT84, AAGAB, LBP, PCYOX1L, PTGIR, FTCD, PALM3

Link: https://ncbi.nlm.nih.gov/gene/22764
